DGIdb Drug Targets 2026
Organism: Homo sapiens
Source: Harmonizome
Sets of proteins targeted by drugs by data aggregation

EZH2 INHIBITOR: KDM6A
SHP2 INHIBITOR: KMT2D
NEUROPEPTIDE Y-(3-36): NPY2R
OMADACYCLINE TOSYLATE: MRPL36, RPSA
IODINE I 131-6-BETA-IODOMETHYL-19-NORCHOLESTEROL: NRAS
MK-3207: CALCRL
NEUROTROPHIN-4: NGFR
JAK3 INHIBITOR II: JAK2, JAK1, JAK3, EGFR
DIGOXIGENIN: PAX8, SMAD3, IDH1, NFE2L2
  A hydroxy steroid that consists of 5beta-cardanolide having a double bond at the 20(22)-position as well as hydroxy groups at the 3beta-, 12beta- and 14beta-positions. It has been isolated from the plant species of the genus Digitalis. (Chemical Entities of Biological Interest Ontology, CHEBI_42098)
BIM 23058: SSTR3
[3H]ELETRIPTAN: HTR1D, HTR1B
P-[18F]MPPF: HTR1A
BRETYLIUM TOSYLATE: SLC6A2
  The tosylate salt of bretylium. It blocks noradrenaline release from the peripheral sympathetic nervous system, and is used in emergency medicine, cardiology, and other specialties for the acute management of ventricular tachycardia and ventricular fibrillation. (Chemical Entities of Biological Interest Ontology, CHEBI_3173)
COMPOUND 2 [PMID: 8410973]: CTSE
DAUNORUBICIN CITRATE: TOP2A
PRENYLAMINE: CALM1, SCN5A
J591 177LU: FOLH1
VANILLYLMANDELIC ACID: EHMT2
  An aromatic ether that is the 3-O-methyl ether of 3,4-dihydroxymandelic acid. (Chemical Entities of Biological Interest Ontology, CHEBI_20106)
OXACILLIN: SLC22A8
  A penicillin antibiotic carrying a 5-methyl-3-phenylisoxazole-4-carboxamide group at position 6. (Chemical Entities of Biological Interest Ontology, CHEBI_7809)
GP100:209-217(210M) PEPTIDE VACCINE: PMEL
GARENOXACIN MESYLATE: CCL18
ANTI-BRP-LPA: LPAR1
U75302: LTB4R
CORYNEBACTERIUM GRANULOSUM P40: IFNA1
AUTOLOGOUS ANTI-DLL3 CAR T-CELLS AMG 119: DLL3
TEI-9063: PTGIR
2-PHENYL-PROPYLAMINE: TAAR1
PI3K-ALPHA INHIBITOR HS-10352: PIK3CA
CENICRIVIROC MESYLATE: CCR5
552-02: SCNN1D, SCNN1A, SCNN1B, SCNN1G
